# nuclear polyadenylation-dependent CUT catabolic process (GO:0071039)

Organism: Saccharomyces cerevisiae
Source: YeastEnrichr library GO Biological Process 2018
Set type: genes annotated to a Gene Ontology biological process

Genes (10):
- SKI6 (exosome non-catalytic core subunit SKI6)
- AIR1 (TRAMP complex RNA-binding subunit)
- RRP6 (exosome nuclease subunit RRP6)
- AIR2 (TRAMP complex RNA-binding subunit)
- DIS3 (exosome catalytic subunit DIS3)
- PAP2 (non-canonical poly(A) polymerase PAP2)
- LRP1 (Lrp1p)
- MPP6 (Mpp6p)
- MTR3 (exosome non-catalytic core subunit MTR3)
- TRF5 (non-canonical poly(A) polymerase TRF5)
